Organism: Homo sapiens
Source: DSigDB
Evidence: ChEMBL activity

Targets (1):
- GCGR (glucagon receptor)

Compound: Glucagon recombinant
